# mucin

Organism: Homo sapiens
Source: Harmonizome dataset GeneRIF Biological Term Annotations
Set type: biological term
Association: gene-biological term associations from literature-supported statements describing functions of genes
Measurement: association by literature curation

Genes (107):
ADAM17, AHR, AKT1, AMACR, ANO3, APC, AQP1, AQP3, AQP5, ATOH1, CAMP, CCL20, CCR6, CD209, CDX2, CFTR, CLCA1, CREB1, CTLA4, CTNNB1, DAG1, DEFA1, DEFA3, DNAJC5, DUOX1,
DUSP1, EGFR, ELANE, F2RL1, FASN, FGA, FOS, GAB2, GAL3ST4, GALNT1, GATA3, GDF15, GNAS, HAVCR1, HAVCR2, HIF1A, HNF4A, HOXA10, ICAM1, ICOS, IL13, IL1B, IL6ST, JUN, KRAS,
LEP, LGALS9, MAL2, MAP2K4, MAPK1, MAPK3, MAPK8, MARCKS, MCAM, MET, MMP7, MMP9, MUC1, MUC12, MUC13, MUC15, MUC16, MUC17, MUC19, MUC2, MUC20, MUC21, MUC3A, MUC4, MUC5AC,
MUC5B, MUC6, MUC7, MUC8, MYD88, NOTCH1, NQO1, OVGP1, PAK2, PAK4, PDCD1, PDE4B, PRKCD, PTPN6, RETNLB, S100A12, S100A8, S100A9, SELE, SLC11A2, SLC17A9, STAT3, TFF1, TFF2, TGFA,
TGFB2, TIMD4, TLR4, TNF, TRAF6, TRPV1, VAMP8
